Organism: Xenopus tropicalis
Source: Alliance of Genome Resources disease annotations
Evidence codes: IEA electronic annotation

Associated genes (1):
- met (MET proto-oncogene, receptor tyrosine kinase): implicated via orthology, IEA based on MET (Hsa)

Disease: autosomal recessive nonsyndromic deafness 97
An autosomal recessive nonsyndromic deafness that has material basis in mutation in the MET gene on chromosome 7q31.
Identifier: DOID:0110539
Synonyms: autosomal recessive deafness 97; AUTOSOMAL RECESSIVE NONSYNDROMIC HEARING LOSS 97; DFNB97
Parent terms: is a autosomal recessive nonsyndromic deafness
